# NON RARE IN EUROPE: Asperger syndrome ORPHA:1162

Organism: Homo sapiens
Source: Enrichr library Orphanet Augmented 2021
Set type: genes associated with a disease
Resource: http://www.orphadata.org/

Genes (102):
- KIF5A (kinesin family member 5A)
- B3GAT1 (beta-1,3-glucuronyltransferase 1)
- TCEAL2 (transcription elongation factor A like 2)
- CADM2 (cell adhesion molecule 2)
- KIF5C (kinesin family member 5C)
- JPH4 (junctophilin 4)
- CTNNA2 (catenin alpha 2)
- NCAN (neurocan)
- PAK5 (p21 (RAC1) activated kinase 5)
- NRXN2 (neurexin 2)
- ATCAY (ATCAY kinesin light chain interacting caytaxin)
- CRB2 (crumbs cell polarity complex component 2)
- NKAIN4 (sodium/potassium transporting ATPase interacting 4)
- PTPN5 (protein tyrosine phosphatase non-receptor type 5)
- LRRTM3 (leucine rich repeat transmembrane neuronal 3)
- STMN2 (stathmin 2)
- NXPH1 (neurexophilin 1)
- GAP43 (growth associated protein 43)
- PIANP (PILR alpha associated neural protein)
- TMEM132B (transmembrane protein 132B)
- LRRC4B (leucine rich repeat containing 4B)
- NLGN3 (neuroligin 3)
- SYT4 (synaptotagmin 4)
- CCDC177 (coiled-coil domain containing 177)
- GALNT17 (polypeptide N-acetylgalactosaminyltransferase 17)
- KIF1A (kinesin family member 1A)
- ADCYAP1R1 (ADCYAP receptor type I)
- NSG2 (neuronal vesicle trafficking associated 2)
- CACNG7 (calcium voltage-gated channel auxiliary subunit gamma 7)
- BTBD17 (BTB domain containing 17)
- LRRC4C (leucine rich repeat containing 4C)
- ACTL6B (actin like 6B)
- OPCML (opioid binding protein/cell adhesion molecule like)
- TMEM179 (transmembrane protein 179)
- SHISA6 (shisa family member 6)
- GPM6B (glycoprotein M6B)
- SALL3 (spalt like transcription factor 3)
- GRIK3 (glutamate ionotropic receptor kainate type subunit 3)
- KCNIP1 (potassium voltage-gated channel interacting protein 1)
- HRH3 (histamine receptor H3)
- ATP1B2 (ATPase Na+/K+ transporting subunit beta 2)
- GRID2 (glutamate ionotropic receptor delta type subunit 2)
- BRINP1 (BMP/retinoic acid inducible neural specific 1)
- RIT2 (Ras like without CAAX 2)
- ADCY8 (adenylate cyclase 8)
- ELAVL4 (ELAV like RNA binding protein 4)
- CELF3 (CUGBP Elav-like family member 3)
- LRRN1 (leucine rich repeat neuronal 1)
- ADGRB3 (adhesion G protein-coupled receptor B3)
- NLGN4X (neuroligin 4 X-linked)
- TTYH1 (tweety family member 1)
- SEMA5B (semaphorin 5B)
- IGLON5 (IgLON family member 5)
- MAGEL2 (MAGE family member L2)
- UNC5D (unc-5 netrin receptor D)
- SEZ6L (seizure related 6 homolog like)
- SLC8A2 (solute carrier family 8 member A2)
- LRRC3B (leucine rich repeat containing 3B)
- ASTN1 (astrotactin 1)
- CTNND2 (catenin delta 2)
- SORCS3 (sortilin related VPS10 domain containing receptor 3)
- LRRTM1 (leucine rich repeat transmembrane neuronal 1)
- ZDHHC22 (zDHHC palmitoyltransferase 22)
- GRM3 (glutamate metabotropic receptor 3)
- SYN1 (synapsin I)
- STMN4 (stathmin 4)
- SLITRK1 (SLIT and NTRK like family member 1)
- GRIA4 (glutamate ionotropic receptor AMPA type subunit 4)
- PCDH8 (protocadherin 8)
- PLP1 (proteolipid protein 1)
- ADGRA1 (adhesion G protein-coupled receptor A1)
- IGSF21 (immunoglobin superfamily member 21)
- SLC35F1 (solute carrier family 35 member F1)
- GRIK5 (glutamate ionotropic receptor kainate type subunit 5)
- TMEM151B (transmembrane protein 151B)
- GAL3ST3 (galactose-3-O-sulfotransferase 3)
- CAMKV (CaM kinase like vesicle associated)
- ATP1A2 (ATPase Na+/K+ transporting subunit alpha 2)
- ELAVL3 (ELAV like RNA binding protein 3)
- TTBK1 (tau tubulin kinase 1)
- SEPTIN3 (septin 3)
- CLIP3 (CAP-Gly domain containing linker protein 3)
- NAP1L3 (nucleosome assembly protein 1 like 3)
- GRIA2 (glutamate ionotropic receptor AMPA type subunit 2)
- CNTN2 (contactin 2)
- TMEM132D (transmembrane protein 132D)
- PTPRZ1 (protein tyrosine phosphatase receptor type Z1)
- NRXN1 (neurexin 1)
- GDAP1L1 (ganglioside induced differentiation associated protein 1 like 1)
- RGS8 (regulator of G protein signaling 8)
- POU3F4 (POU class 3 homeobox 4)
- CADM3 (cell adhesion molecule 3)
- SLITRK3 (SLIT and NTRK like family member 3)
- PSD2 (pleckstrin and Sec7 domain containing 2)
- VSTM2B (V-set and transmembrane domain containing 2B)
- DCX (doublecortin)
- TCEAL5 (transcription elongation factor A like 5)
- KCNQ2 (potassium voltage-gated channel subfamily Q member 2)
- OLFM3 (olfactomedin 3)
- KCNJ9 (potassium inwardly rectifying channel subfamily J member 9)
- CLVS2 (clavesin 2)
- ST8SIA3 (ST8 alpha-N-acetyl-neuraminide alpha-2,8-sialyltransferase 3)
